LHX1 (LIM homeobox 1)
Homo sapiens, ChEA3 tissue library, urinary

Content: genes co-expressed with the factor in samples of this tissue

Co-expressed genes (300):
DACT2 SLC32A1 EMX2 DOC2B SCUBE3 NCAPGP1 MNS1 BMP7 LRRIQ1 RET HOXB8 EMID1 NPHS1 ELFN1 SSBP3 FOXC2 APCDD1L ZBED3 ZNF467 PAX2 PKDCC HES1 ZNF618 ADAMTS16 HOXD4
ZSCAN1 ADAMTS15 MEX3A PABPN1 KCNC3 CXXC5 MPHOSPH8 ITM2C DDAH2 WT1 MDK COL26A1 WDR86 NOVA1 PNMA3 CALCA ARGLU1 DACH1 RTF1 AC009336.19 LHFPL3 IL17RD DNMT3A CTXN1 CLDN3
LRRC4B CCDC198 SMO FGFR4 EPOR HS3ST3B1 FAM171A1 TEAD2 DYNC2I1 JUND HOXB5 ZNF827 UPF3A FAM133CP ETV4 DNALI1 SOCS5P2 GPC3 GRIK5 ID4 MAFB MFHAS1 RTL5 PTMS ZSCAN18
KCNH3 HOXB6 TGIF2 PLEKHG2 TMEM178A BCAM NR2F2 GPX7 TRIB2 DDN CDKN1C NAB2 PTOV1 VAMP2 RIMBP2 YTHDC1 RAB11B CADM1 NECTIN2 RGL3 HNF1B SALL3 C1QTNF3 CRB2 WBP4
NREP SOX4 RP11-407N8.4 KCTD1 VASN TRIM44 FBN3 POU3F4 MXRA8 USP42 PNISR ERF PCGF2 RP11-129O7.2 KDM2B AGER MST1P2 IP6K2 RASSF10 PAX8 CPXM1 IRX1 SEMA3B SSBP4 TCF21
RP11-1060J15.5 ALDH1A2 PDE6B RP11-325O24.5 PPP1R12C YJU2B NDN FAM133B RP11-248J23.5 SLTM LUC7L3 BCL9 MAGED4B DPP6 DCDC2 ZC3H13 EDN3 SEPTIN6 CFAP251 RBM25 CDH4 ARID3A MEST RP11-231C14.4 DTX3
EVL IL3RA MAPK15 CTBP2 HOXD9 CCDC8 C20orf96 TCEAL5 BCL7A IGF2BP2 SLC22A17 POU3F3 COL9A1 KLHL14 PALM ADGRL1 ZNF362 HDAC6 EVA1B HOXB2 HOXA10 TCF7L1 SELENOV PDCD7 FGF17
PRSS50 LUC7L RPS6KA6 DLL1 NPHS2 CDH20 H1-10 GDNF HOXB3 NPIPB11 DUSP8 CTDSPL ID3 CPAMD8 B4GALNT4 SALL1 TCF25 REC8 NPAS3 PODXL2 GPR173 HOXA3 CSPP1 CLPSL1 GNAS
SPSB3 SPOCK2 FIZ1 MLLT1 LRRC75B AL513523.1 AL513523.2 DCAF5 ZNF135 CACNA2D2 RP3-384D21.2 PLEKHG4B SMTNL2 FRMD4A GDF11 CFAP91 TENM4 UBXN11 FRMD1 DNM1 PATZ1 ZNF663P THSD7A CLIP3 HOXD10
PLXNA4 DBN1 SOST MARCKSL1 CWF19L2 STMN1 RSF1 HIF3A NUP58P1 WASH3P RARA GREP1 CLEC18C CTD-3018O17.5 MARK2P5 IRX2 NR2F1 ING4 NCALD SEMA6C IQCK CLEC18A PNN SPPL2B GFRA2
RBBP6 PSMA6P2 PCDHGC3 ARID4A SOX12 CRTC1 ANKRD11 IL11RA HIPK2 UBALD1 EFNB1 HOOK2 PRR36 FZD1 MACROH2A2 KIRREL2 ZNF821 KIF12 MAP2K7 LAMA1 GS1-164F24.1 MFAP2 FOXP4 LRP4 MUC6
NES ARNT2 RP11-366M4.14 TSPOAP1 MST1L FBRSL1 MAGED2 FGF23 SALL4 RP11-631M6.2 AKAP17A ATAT1 PLEKHA4 BRD3 SOX9 CDCA4P3 ADAMTS10 SLC2A11 LMX1B NOP53 TMEM98 ZNF423 HOXD8 ADAMTS7 SYNGAP1
